# RNA polymerase II regulatory region DNA binding (GO:0001012)

Organism: Saccharomyces cerevisiae
Source: YeastEnrichr library GO Molecular Function 2018
Set type: genes annotated to a Gene Ontology molecular function

Genes (16):
ERT1, ADF1, ACE2, YHP1, DST1, PHO4, MCM1, SWI5, VHR1, GSM1, RDS2, FAP1, ZNF1, YOX1, ARG80, ZAP1
